# osteoarthritis

Organism: Drosophila melanogaster
Source: Alliance of Genome Resources disease annotations
Evidence codes: IEA electronic annotation

An arthritis that has material basis in worn out cartilage located in joint.

Associated genes (93):
- Atf6 (Atf6): marker via orthology, IEA based on Atf6 (Rno)
- Cht4 (Chitinase 4): marker via orthology, IEA based on Chit1 (Rno)
- Atg1 (Autophagy-related 1): marker via orthology, IEA based on Ulk1 (Rno)
- PEK (pancreatic eIF-2alpha kinase): marker via orthology, IEA based on Eif2ak3 (Rno)
- Spn28Db (Serpin 28Db): marker via orthology, IEA based on SERPINA1 (Hsa)
- Idgf3 (Imaginal disc growth factor 3): marker via orthology, IEA based on Chi3l1 (Rno)
- Snmp1 (Sensory neuron membrane protein 1): marker via orthology, IEA based on Cd36 (Rno); IEA based on CD36 (Hsa) | implicated via orthology, IEA based on CD36 (Hsa)
- Hsc70-3 (Heat shock protein 70 cognate 3): marker via orthology, IEA based on Hspa5 (Rno)
- Spn88Ea (Serpin 88Ea): marker via orthology, IEA based on SERPINA1 (Hsa)
- Mlc1 (Myosin alkali light chain 1): implicated via orthology, IEA based on Myl3 (Mmu)
- iav (inactive): implicated via orthology, IEA based on TRPV4 (Hsa)
- Drice (Death related ICE-like caspase): marker via orthology, IEA based on Casp3 (Rno)
- Meltrin (meltrin): implicated via orthology, IEA based on ADAM12 (Hsa)
- scw (screw): implicated via orthology, IEA based on Bmp7 (Mmu)
- Spn43Aa (Serpin 43Aa): marker via orthology, IEA based on SERPINA1 (Hsa)
- CG33178 (uncharacterized protein): marker via orthology, IEA based on Ptges (Rno)
- Hsc70-4 (Heat shock protein 70 cognate 4): implicated via orthology, IEA based on Hspa1b (Rno)
- Spn53F (Serpin 53F): marker via orthology, IEA based on SERPINA1 (Hsa)
- CG33177 (uncharacterized protein): marker via orthology, IEA based on Ptges (Rno)
- sr (stripe): marker via orthology, IEA based on EGR1 (Hsa)
- Cht9 (Chitinase 9): marker via orthology, IEA based on Chi3l1 (Rno)
- Cyp4ad1 (Cytochrome P450 4ad1): implicated via orthology, IEA based on CYP19A1 (Hsa)
- AnxB9 (Annexin B9): marker via orthology, IEA based on ANXA5 (Hsa)
- Ddr (Discoidin domain receptor): marker via orthology, IEA based on Ddr2 (Rno) | implicated via orthology, IEA based on DDR2 (Hsa)
- Spn28F (Serpin 28F): marker via orthology, IEA based on SERPINA1 (Hsa)
- Spn75F (Serpin 75F): marker via orthology, IEA based on Serpina1 (Rno)
- eEF1alpha2 (eukaryotic translation elongation factor 1 alpha 2): marker via orthology, IEA based on Eef1a1 (Rno)
- dpp (decapentaplegic): implicated via orthology, IEA based on BMP4 (Hsa); IEA based on BMP2 (Hsa)
- gbb (glass bottom boat): implicated via orthology, IEA based on Bmp7 (Mmu)
- Ser (Serrate): marker via orthology, IEA based on JAG1 (Hsa)
- Decay (Death executioner caspase related to Apopain/Yama): marker via orthology, IEA based on Casp3 (Rno), Casp6 (Rno)
- Cyp312a1 (Cytochrome P450 312a1): implicated via orthology, IEA based on CYP19A1 (Hsa)
- Smox (Smad on X): implicated via orthology, IEA based on Smad3 (Mmu)
- RpS6 (Ribosomal protein S6): marker via orthology, IEA based on Rps6 (Rno)
- nan (nanchung): implicated via orthology, IEA based on TRPV4 (Hsa), Trpv1 (Rno)
- Hsc70-1 (Heat shock protein 70 cognate 1): implicated via orthology, IEA based on Hspa1b (Rno)
- htl (heartless): implicated via orthology, IEA based on FGFR1 (Hsa)
- Spn42Dd (Serpin 42Dd): marker via orthology, IEA based on SERPINA1 (Hsa)
- smal (smoke alarm): marker via orthology, IEA based on Ddr2 (Rno) | implicated via orthology, IEA based on DDR2 (Hsa)
- CG8507 (uncharacterized protein): marker via orthology, IEA based on Lrpap1 (Rno)
- NFAT (NFAT nuclear factor): marker via orthology, IEA based on Nfatc1 (Rno)
- Mlc-c (Myosin light chain cytoplasmic): implicated via orthology, IEA based on Myl3 (Mmu)
- Ets65A (Ets at 65A): implicated via orthology, IEA based on Erg (Mmu)
- Prestin (prestin): implicated via orthology, IEA based on SLC26A2 (Hsa)
- Cht7 (Chitinase 7): marker via orthology, IEA based on Chi3l1 (Rno)
- Cht10 (Chitinase 10): marker via orthology, IEA based on Chi3l1 (Rno), Chit1 (Rno)
- ATP7 (ATP7): implicated via orthology, IEA based on Atp7a (Mmu)
- InR (Insulin-like receptor): marker via orthology, IEA based on IGF1R (Hsa)
- Fas2 (Fasciclin 2): marker via orthology, IEA based on Ncam1 (Rno)
- AdamTS-A (ADAM metallopeptidase with thrombospondin type 1 motif A): marker via orthology, IEA based on ADAMTS5 (Hsa)
- CG7546 (uncharacterized protein): implicated via orthology, IEA based on BAG6 (Hsa)
- Cht11 (Chitinase 11): marker via orthology, IEA based on Chi3l1 (Rno), Chit1 (Rno)
- btl (breathless): implicated via orthology, IEA based on FGFR1 (Hsa)
- Spn28Dc (Serpin 28Dc): marker via orthology, IEA based on SERPINA1 (Hsa)
- Spn38F (Serpin 38F): marker via orthology, IEA based on SERPINA1 (Hsa)
- Dsp1 (Dorsal switch protein 1): marker via orthology, IEA based on HMGB1 (Hsa), HMGB2 (Hsa); IEA based on HMGB1 (Hsa)
- Idgf4 (Imaginal disc growth factor 4): marker via orthology, IEA based on Chi3l1 (Rno)
- Pi3K21B (Pi3K21B): marker via orthology, IEA based on PIK3R1 (Hsa)
- sona (sol narae): implicated via orthology, IEA based on ADAMTS14 (Hsa)
- rl (rolled): marker via orthology, IEA based on Mapk3 (Rno)
- Spn88Eb (Serpin 88Eb): marker via orthology, IEA based on SERPINA1 (Hsa)
- Dcp-1 (Death caspase-1): marker via orthology, IEA based on Casp3 (Rno), Casp7 (Rno)
- nec (necrotic): marker via orthology, IEA based on SERPINA1 (Hsa)
- Hsp83 (Heat shock protein 83): marker via orthology, IEA based on HSP90AA1 (Hsa)
- Spn47C (Serpin 47C): marker via orthology, IEA based on SERPINA1 (Hsa)
- Spn31A (Serpin 31A): marker via orthology, IEA based on SERPINA1 (Hsa)
- stl (stall): implicated via orthology, IEA based on ADAMTS14 (Hsa), Adamts5 (Rno) | marker via orthology, IEA based on Adamts5 (Rno)
- Spn27A (Serpin 27A): marker via orthology, IEA based on SERPINA1 (Hsa)
- babo (baboon): implicated via orthology, IEA based on Tgfbr1 (Mmu)
- CG46385 (uncharacterized protein): implicated via orthology, IEA based on TENT5A (Hsa)
- eg (eagle): implicated via orthology, IEA based on ESR1 (Hsa)
- arm (armadillo): marker via orthology, IEA based on Ctnnb1 (Rno)
- Spn28Da (Serpin 28Da): marker via orthology, IEA based on SERPINA1 (Hsa)
- Mgstl (Microsomal glutathione S-transferase-like): marker via orthology, IEA based on Ptges (Rno)
- Ire1 (Inositol-requiring enzyme-1): marker via orthology, IEA based on Ern1 (Rno)
- hh (hedgehog): marker via orthology, IEA based on IHH (Hsa), Ihh (Rno)
- Idgf5 (Imaginal disc growth factor 5): marker via orthology, IEA based on Chi3l1 (Rno)
- Spn28B (Serpin 28B): marker via orthology, IEA based on SERPINA1 (Hsa)
- arr (arrow): implicated via orthology, IEA based on LRP5 (Hsa)
- Pvr (PDGF- and VEGF-receptor related): marker via orthology, IEA based on FLT1 (Hsa)
- CG1946 (uncharacterized protein): marker via orthology, IEA based on DGAT2 (Hsa)
- Idgf1 (Imaginal disc growth factor 1): marker via orthology, IEA based on Chit1 (Rno)
- Spn55B (Serpin 55B): marker via orthology, IEA based on SERPINA1 (Hsa)
- Smr (Smrter): implicated via orthology, IEA based on NCOR2 (Hsa)
- sima (similar): marker via orthology, IEA based on EPAS1 (Hsa), HIF1A (Hsa) | implicated via orthology, IEA based on EPAS1 (Hsa)
- CG7497 (uncharacterized protein): implicated via orthology, IEA based on Ptger2 (Rno)
- tkv (thickveins): implicated via orthology, IEA based on Bmpr1a (Mmu)
- Cht8 (Chitinase 8): marker via orthology, IEA based on Chit1 (Rno)
- Delta (delta): marker via orthology, IEA based on Dll4 (Rno)
- eEF1alpha1 (eukaryotic translation elongation factor 1 alpha 1): marker via orthology, IEA based on Eef1a1 (Rno)
- Snmp2 (Sensory neuron membrane protein 2): marker via orthology, IEA based on CD36 (Hsa); IEA based on Cd36 (Rno) | implicated via orthology, IEA based on CD36 (Hsa)
- CG9701 (uncharacterized protein): implicated via orthology, IEA based on KL (Hsa)
- Atg6 (Autophagy-related 6): marker via orthology, IEA based on BECN1 (Hsa), Becn1 (Rno)

Identifier: DOID:8398
Synonyms: degenerative arthritides; Degenerative Arthritis; degenerative joint disease; DIPOA; GOA1; hypertrophic arthritis
Parent terms: is a rheumatic disease; is a arthritis; is a Diseases of the Aged
